Penicillium glabrum: curated Gene Ontology annotations
Source: UniProt-GOA
Evidence codes: ISS sequence or structural similarity

peptidyl-prolyl cis-trans isomerase activity (molecular function, GO:0003755)
- P85444 (Peptidyl-prolyl cis-trans isomerase): enables, ISS
